mmu-let-7e-5p
Mus musculus, RegNetwork

Targets (990):
1600012H06Rik, 5031439G07Rik, 5430421N21Rik, 9930012K11Rik, Aak1, Abcb9, Abcc10, Abcc5, Abcg1, Abl2, Acer2, Acot11, Acta1, Actr2, Acvr1b, Acvr1c, Acvr2a, Adamts12, Adamts14, Adamts15, Adamts5, Adamts6, Adamts8, Adh4, Adipor2,
Adora2b, Adrb1, Adrb2, Adrb3, Agap1, Ago4, Ahctf1, AI464131, AI597468, AI846148, AI854703, Akap6, Akap8, Aknad1, Aldh6a1, Amelx, Amer3, Ammecr1l, Amot, Angptl2, Ankfy1, Ankrd49, Ankrd52, Ap1s1, Ap2s1,
Apba1, Apbb3, Apoa5, Aqp4, Ar, Araf, Arhgap12, Arhgap17, Arhgap20, Arhgap26, Arhgap28, Arhgef15, Arhgef6, Arid1b, Arid3a, Arid3b, Arid3c, Arl4d, Arl5a, Armc8, Arpp19, Arrdc4, As3mt, Asap1, Ash1l,
Atg16l1, Atg4b, Atosb, Atp2a2, Atp2b3, Atp2b4, Atp8b4, Atrnl1, Atxn1l, Atxn7l3, Atxn7l3b, AU019823, AW549877, B3galt1, B3gat1, B3gat3, B3gnt1, B3gnt7, Bach1, Bach2, Bahd1, Banf2, Bcap29, Bckdk, Bcl2l1,
Bcl7a, Bcl7c, Begain, Bin3, Bloc1s6, Braf, Brd3, Brwd1, Bsn, Btbd3, Btbd9, Btg2, Bzw1, Bzw2, C2cd2l, Ca2, Cacfd1, Cacna1d, Cacna1e, Cacnb4, Cadm1, Cadm2, Cald1, Calm1, Calm4,
Calu, Cap1, Cap2, Cask, Caskin1, Casp3, Cbx2, Cbx5, Ccdc136, Ccdc25, Ccdc60, Ccnd1, Ccnd2, Ccnj, Ccny, Ccr7, Cd164, Cd200r1, Cd276, Cd86, Cdc25a, Cdc34, Cdc50a, Cdh22, Cdv3,
Ceacam14, Cecr2, Cemip2, Cep120, Cep135, Cep152, Cep164, Cercam, Cgnl1, Chd4, Chd9, Chp1, Chrd, Chrm1, Clasp2, Cldn12, Clp1, Clpb, Cnnm4, Cnot2, Cntrl, Coil, Col14a1, Col15a1, Col1a2,
Col24a1, Col27a1, Col4a1, Col4a2, Col4a5, Col5a2, Cox7b, Cpa4, Cpd, Cpeb2, Cpeb3, Cpm, Cpsf4, Crct1, Crem, Crk, Crtac1, Crtap, Cry2, Csnk2a1, Csrnp2, Ctdspl2, Ctns, Cyb561d1, Cyp46a1,
D630008O14Rik, Dab1, Dagla, Dapk1, Dbndd2, Dcaf15, Dclre1b, Dcph1, Dcun1d2, Dcun1d3, Dcx, Ddi2, Ddn, Ddx19a, Ddx19b, Dema1, Dgka, Dhx15, Dhx57, Diaph2, Dkk3, Dlc1, Dlgap1, Dlgap4, Dlst,
Dmd, Dmp1, Dnaja2, Dnajb12, Dnajb9, Dnajc1, Dnase1l2, Dock3, Dot1l, Dpf2, Dpp3, Dst, Dtx2, Dtx4, Dusp1, Dusp16, Dusp22, Dusp4, Dusp6, Dusp7, Dusp9, Dyrk1a, Dzip1, E2f2, E2f3,
E2f5, E2f6, Eda, Edem3, Edn1, Eea1, Efcab14, Efhd2, Efna1, Egln2, Eif3j1, Eif4g1, Eif4g2, Eif5b, Eif6, Elmo2, Elovl4, Elp1, Entpd7, Entr1, Entrep2, Eogt, Epb41l1, Epha4, Epha7,
Epx, Ercc6, Ergic1, Erich3, Ero1a, Esam, Espl1, Esrrb, Esyt1, Etnk1, Etnk2, Ezh2, Fabp3, Fam135a, Fam184b, Fam43a, Farp1, Fasl, Fate1, Faxc, Fbxl12, Fbxl14, Fbxo30, Fbxo32, Fbxo46,
Fcho1, Fcrl2, Fcsk, Fgd6, Fgf4, Fgf5, Fhip2b, Fign, Fndc3a, Fndc3b, Fndc5, Fnip1, Fnip2, Foxp2, Fras1, Frem2, Frmd4b, Frmd5, Frs2, Gabpa, Gabra6, Gale, Galnt1, Galnt2, Gas7,
Gatm, Gbx2, Gcnt4, Gdap2, Gdf6, Gdpd1, Get3, Gga3, Ghr, Gipc1, Gnal, Gng5, Gnptab, Gns, Golga7, Golph3, Golt1b, Gpatch2, Gpatch3, Gpcpd1, Gpr137, Gpr137b, Gpr156, Gpr157, Gpr45,
Gprc5c, Gpx7, Gramd1c, Greb1, Greb1l, Grid2ip, Grik2, Grin2b, Grpel2, Grxcr2, Gsk3b, Gspt1, Gtf2i, Gxylt1, Habp4, Hand1, Hap1, Has2, Hdgfl3, Hdlbp, Hectd2, Hic1, Hic2, Hif1an, Hif3a,
Hip1, Hk2, Hlf, Hmga1, Hmga1b, Hmga2, Hook1, Hoxa1, Hoxc9, Hoxd1, Hspb2, Htr4, Hycc2, Iars1, Idnk, Igdcc3, Igdcc4, Igf1, Igf1r, Igf2bp1, Igf2bp2, Igf2bp3, Iglon5, Igsf1, Igsf9,
Ikbke, Ikzf2, Il10, Il13, Il1a, Il6, Impg2, Ing3, Inhbc, Ino80d, Inpp5a, Insr, Ints2, Ints6l, Iqcb1, Iqgap3, Iqsec2, Itgb3, Itsn1, Izumo1r, Kank4, Katnbl1, Kcnc1, Kcnc2, Kcnc3,
Kcnc4, Kcnk18, Kcnk2, Kctd17, Kctd21, Kdm3a, Khsrp, Kif21b, Kif23, Kif2a, Klc4, Klf12, Klf14, Klf8, Klhdc8b, Klhl13, Klhl23, Klhl24, Klhl31, Klhl6, Klhl9, Klk10, Klkb1, Kmt2b, Kmt2e,
Kndc1, Kremen1, Lalba, Lbh, Lbr, Lcor, Lcorl, Leprotl1, Letmd1, Lgals1, Lgr4, Lhx9, Limd1, Limd2, Limk2, Lin28a, Lin28b, Lingo1, Liph, Lipt2, Lmbr1l, Lmx1a, Lonrf3, Loricrin, Loxl3,
Lpgat1, Lratd2, Lrfn4, Lrig1, Lrig2, Lrig3, Lrrc20, Lrrc58, Lrtm2, Lsm11, Ltn1, Luc7l3, Ly6g6c, Lyzl4, Lyzl6, Macf1, Map3k1, Map3k3, Map4k3, Map4k4, Mapk6, Mapk9, Marchf10, Marchf9, Marcksl1,
Masp1, Matcap1, Mbtd1, Mbtps2, Mdfi, Mecp2, Med6, Med8, Meis3, Mex3a, Mga, Mgat4a, Mgll, Mia2, Mid1, Mief1, Mill1, Mll2, Mllt10, Mmp11, Mnt, Mob4, Mpp2, Ms4a13, Ms4a8a,
Msi2, Msn, Msr1, Mtpn, Mvb12b, Mxd1, Mycbp, Mycl, Mycn, Myo1f, Myrip, Naa30, Nap1l1, Napepld, Nat8l, Nceh1, Ncoa3, Ndst2, Ndst3, Nedd4l, Nefm, Nek3, Nell2, Nemp1, Neo1,
Nfam1, Nfia, Nfxl1, Ngf, Nid2, Nipal1, Nipal4, Nkap, Nkiras2, Nlk, Nme4, Nme6, Nol4l, Nos1ap, Nova1, Npas3, Npepl1, Nphp3, Npr2, Nr6a1, Nras, Nrbp1, Nrk, Nrl, Nrp2,
Nrtn, Nsd1, Nsmce2, Ntn1, Numbl, Nxt2, Obscn, Odz2, Olr1, Onecut2, Onecut3, Osmr, Otof, Otud7a, P4ha2, Pak1, Pald1, Palm3, Panx2, Pappa, Pard3, Pard6b, Parl, Parp16, Patz1,
Pax3, Pbx1, Pbx2, Pbx3, Pcdh19, Pcdh20, Pcp4l1, Pcyt1b, Pde1c, Pdgfb, Pdp2, Pdpk1, Penk, Pgm2l1, Pgrmc1, Phf8, Piga, Pik3ip1, Pitpnm3, Pla2g15, Plagl2, Pld3, Pld5, Plekha4, Plekhg6,
Plekhh1, Plekho1, Plpp6, Plxna4, Plxnc1, Plxnd1, Pmaip1, Pnkd, Poglut1, Pogz, Poli, Polr3d, Pom121, Ppargc1a, Ppargc1b, Ppme1, Ppp1r15b, Ppp1r16b, Ppp2r2a, Ppt2, Pptc7, Prb1b, Prdm1, Prdm2, Prim1,
Prkar2a, Prlr, Prmt2ip, Prodh, Prpf38b, Prpf8, Prr14l, Prrg3, Prrx1, Prss22, Prtg, Psd2, Psd3, Psg17, Psmd3, Psme4, Psors1c2, Ptprd, Ptpru, Pxdn, Pygo2, Qars1, Rab11fip1, Rab11fip4, Rab15,
Rab40c, Rab6b, Rab8b, Ralb, Rasgrp1, Rasl10b, Raver1, Rb1, Rbfox1, Rbfox2, Rbm38, Rbms2, Rbpj, Rcc2, Rcn1, Rdh10, Rdx, Reep1, Rfx6, Rgs16, Rgs8, Rgs9bp, Rhog, Rictor, Riok3,
Rnf170, Rnf20, Rnf38, Rnf44, Rnf5, Rnf7, Ro60, Rorc, Rp1, Rpsa, Rpusd3, Rragd, Rrm2, Rrp12, Rsf1, Rspo2, Rtca, Rtl3, Rufy3, Runx1t1, Sack1g, Sall3, Sall4, Samtor, Sbk1,
Sbno1, Scd2, Scn11a, Scn5a, Scn8a, Scyl3, Sdk1, Sec14l1, Sec16b, Sec24c, Sec61g, Sema3f, Sema4c, Sema4f, Sema4g, Senp2, Sertad3, Sf3a3, Sfmbt1, Sh2b3, Siral2, Skap2, Skida1, Skil, Slamf6,
Slc10a6, Slc10a7, Slc12a9, Slc16a14, Slc16a9, Slc20a1, Slc22a23, Slc25a18, Slc25a24, Slc25a27, Slc26a3, Slc2a12, Slc30a1, Slc30a4, Slc31a1, Slc31a2, Slc33a1, Slc35c1, Slc35d2, Slc38a9, Slc4a4, Slc4a7, Slc5a6, Slc5a9, Slc60a1,
Slc6a1, Slc6a15, Slc6a5, Slc7a14, Slc8a2, Slc9a9, Slco5a1, Slf2, Slitrk5, Slk, Smarcad1, Smarcc1, Smim3, Smyd4, Snap23, Snx16, Snx30, Soat2, Socs1, Sowaha, Sox13, Sp8, Spata2, Speg, Spred3,
Spry1, Spryd4, Sptbn4, Srebf2, Srek1, Srgap3, Ssh1, St6gal1, St8sia1, Stab2, Stard3nl, Stat3, Stimate, Stk40, Stox2, Strbp, Strc, Stx17, Stx3, Stxbp5, Styk1, Styx, Sub1, Surf4, Swt1,
Syncrip, Syt1, Syt11, Syt7, Tab2, Taf5, Taf9b, Taok1, Tarbp2, Tbkbp1, Tbx5, Tcf3, Tcta, Tead3, Tead4, Tecpr2, Tet2, Tet3, Tgds, Tgfbr1, Tgfbr3, Thbs1, Thoc1, Thoc2, Thrsp,
Tia1, Timm17b, Tlnrd1, Tlr4, Tmc7, Tmed5, Tmem121b, Tmem167, Tmem198b, Tmem231, Tmem41a, Tmem65, Tmod2, Tmpo, Tmprss11f, Tmprss2, Tmx4, Tnfaip3, Tnfaip8l3, Tnfrsf1b, Tnik, Tnrc6a, Tob2, Tor1aip2, Tpp1,
Trabd, Trank1, Trappc1, Trem1, Trhde, Trib1, Trib2, Trim3, Trim33, Trim41, Trim71, Trip13, Trpc7, Trpm3, Trpm6, Tsc1, Tsc22d2, Tspan18, Tspan2, Tspan3, Tspan5, Tsr2, Ttc14, Ttll4, Ttpal,
Ttr, Tusc2, Tut4, Txlna, Txlng, Txn2, Ubfd1, Ubn2, Ucn3, Ufl1, Ugcg, Uggt1, Uhrf2, Ulk2, Unc5a, Upk1a, Usp12, Usp21, Usp24, Usp32, Usp38, Usp47, Usp49, Usp5, Uspl1,
Utrn, Vamp1, Vash2, Vav3, Vcf1, Vldlr, Vps11, Vps25, Vps26b, Vsnl1, Vstm5, Wasl, Wdr37, Wnk1, Wnt1, Wnt9a, Wnt9b, Xirp1, Xk, Xkr8, Xpo7, Xpot, Xrcc6, Ylpm1, Yod1,
Ythdf3, Zbtb10, Zbtb16, Zbtb26, Zbtb39, Zbtb5, Zc3h3, Zc3hav1l, Zcchc12, Zcchc3, Zfp185, Zfp2, Zfp202, Zfp248, Zfp275, Zfp280b, Zfp282, Zfp322a, Zfp354a, Zfp354b, Zfp358, Zfp362, Zfp384, Zfp462, Zfp512b,
Zfp516, Zfp583, Zfp644, Zfp652, Zfp689, Zfp697, Zfp710, Zfp740, Zfyve16, Zfyve26, Zmat4, Zscan12, Zswim4, Zswim5, Zzz3
